Natural killer cell, Lymph node, Nodular lymphocyte predominant Hodgkin lymphoma
Homo sapiens, CellMarker 2.0

Cell Ontology: CL:0000623
Papers: Lymphocyte predominant Hodgkin lymphoma, antigen-driven after all. The Journal of pathology 2020 (PMID 33044742)
Tissue: Lymph node
Condition: Nodular lymphocyte predominant Hodgkin lymphoma

Marker genes (1):
- B3GAT1 (beta-1,3-glucuronyltransferase 1): reported as CD57; review (PMID 33044742)
